Organism: Homo sapiens
Source: Human Phenotype Ontology gene annotations

Genes with this phenotype in their diseases (9):
- ALG9 (ALG9 alpha-1,2-mannosyltransferase): ALG9-CDG (ORPHA:79328, occasional)
- CCNQ (cyclin Q): syndactyly-telecanthus-anogenital and renal malformations syndrome (OMIM:300707, 1/6)
- FAAP100 (FA core complex associated protein 100): Fanconi anemia complementation group X (OMIM:621258, 1/2)
- GRIP1 (glutamate receptor interacting protein 1): Fraser syndrome 3 (OMIM:617667, 2/3)
- MBTPS2 (membrane bound transcription factor peptidase, site 2): BRESEK syndrome (ORPHA:85284, very frequent)
- MED12 (mediator complex subunit 12): cholestasis-pigmentary retinopathy-cleft palate syndrome (OMIM:301068, 1/4)
- MKS1 (MKS transition zone complex subunit 1): Meckel syndrome, type 1 (OMIM:249000)
- ROBO1 (roundabout guidance receptor 1): neurooculorenal syndrome (OMIM:620305, 1/3)
- WNT4 (Wnt family member 4): SERKAL syndrome (ORPHA:139466, frequent); SERKAL syndrome (OMIM:611812, 2/3)

Phenotype: Hypoplasia of the bladder
Underdevelopment of the urinary bladder.
Identifier: HP:0005343
Synonyms: Hypoplastic bladder; Underdeveloped bladder
Parent terms: is a Aplasia/Hypoplasia of the bladder
